# Neutrophil Stomach Human

Organism: Homo sapiens
Source: Enrichr library CellMarker 2024
Set type: marker genes of a cell type
Resource: http://bio-bigdata.hrbmu.edu.cn/CellMarker/

Genes (31):
FCAR, FCGR3B, CRISPLD2, SLC22A4, CXCR2, CEACAM3, BASP1, HPSE, CD93, MGAM, TECPR2, CXCR1, CEACAM8, TNFRSF1A, CFLAR, SIGLEC5, CYP4F3, SLC25A37, DYSF, G0S2, MME, PGAP1, LILRB2, CSF3R, FPR1,
NAMPT, KCNJ15, S100A12, TNFRSF10C, FPR2, CD177
